microRNA set: positive regulation of metanephric cap mesenchymal cell proliferation (GO:0090096)
Species: Rattus norvegicus
Database: miEAA, GO Annotations indirect mature

microRNAs (2):
rno-miR-18a-5p, rno-let-7a-5p
